sulfuric ester hydrolase activity
Bos taurus, Gene Ontology annotations

Catalysis of the reaction: RSO-R' + H2O = RSOOH + R'H. This reaction is the hydrolysis of a sulfuric ester bond, an ester formed from sulfuric acid, O=SO(OH)2.

Identifier: GO:0008484
Synonyms: sulfatase activity; sulphuric ester hydrolase activity
Parent terms: is a hydrolase activity, acting on ester bonds
Child terms with annotated genes: arylsulfatase activity (6); cerebroside-sulfatase activity (1); iduronate-2-sulfatase activity (1); N-acetylglucosamine-6-sulfatase activity (3); glucuronate-2-sulfatase activity (1); N-sulfoglucosamine-3-sulfatase activity (1); N-acetylgalactosamine-6-sulfatase activity (1)
Aspect: molecular function
Evidence codes: IBA biological aspect of ancestor; IEA electronic annotation; ISS sequence or structural similarity

Genes annotated directly (2):
- ARSI (arylsulfatase family member I): enables, IEA; IBA
- NLGN2 (neuroligin 2): enables, ISS

Genes annotated directly: enables, IEA (7):
SULF1, SGSH, GALNS, ARSJ, IDS, SULF2, ARSB

Further genes annotated to more specific terms (5):
- ARSA (arylsulfatase A)
- ARSG (arylsulfatase G)
- ARSH (arylsulfatase family member H)
- ARSK (arylsulfatase family member K)
- GNS (glucosamine (N-acetyl)-6-sulfatase)
